peripheral T-cell lymphoma
Homo sapiens, Rat Genome Database disease ontology annotations

A mature T-cell and NK-cell lymphoma includes a group of T-cell lymphomas that develop away from the thymus.

Identifier: DOID:0050749
Synonyms: peripheral T-cell lymphomas
Parent terms: is a mature T-cell and NK-cell lymphoma; is a T-cell non-Hodgkin lymphoma
Child terms with annotated genes: primary cutaneous T-cell non-Hodgkin lymphoma (54)
Evidence codes: EXP inferred from experiment; IAGP association of genotype and phenotype; ISO sequence orthology; ISS sequence or structural similarity

Genes annotated directly (14):
- CD58 (CD58 molecule): EXP from CTD PMID:24413734
- CD28 (CD28 molecule): EXP from CTD PMID:26192916
- CD1D (CD1d molecule): ISO PMID:27069116
- NECTIN2 (nectin cell adhesion molecule 2): EXP from CTD PMID:28659334
- IDH2 (isocitrate dehydrogenase (NADP(+)) 2): EXP from CTD PMID:24413734
- B2M (beta-2-microglobulin): EXP from CTD PMID:24413734
- FYN (FYN proto-oncogene, Src family tyrosine kinase): EXP from CTD PMID:24413734
- ATM (ATM serine/threonine kinase): EXP from CTD PMID:24413734
- TNFSF8 (TNF superfamily member 8): EXP from CTD PMID:9058727
- IRF4 (interferon regulatory factor 4): IAGP PMID:18987657
- TET2 (tet methylcytosine dioxygenase 2): EXP from CTD PMID:24413734
- RC3H1 (ring finger and CCCH-type domains 1): ISS from MouseDO
- DNMT3A (DNA methyltransferase 3 alpha): EXP from CTD PMID:24413734
- RHOA (ras homolog family member A): EXP from CTD PMID:24413734

Further genes annotated to more specific terms (47):
HLA-DQB1, CCR4, HIF1A, CTLA4, IL18, MIR22, PLCG1, STAT5B, CLU, PRKG1, CDKN2B, IL32, ARID1A, BAX, CDKN2A, PRKCQ, NFKB2, BRD9, MAPK1, CCR6, FAS, IL4, TGFB1, SMARCA4, CARD11,
CDKN1B, BRAF, HAVCR2, TP53, STAT4, TNFAIP3, ZEB1, CCL20, CHD3, CCL26, TNFRSF1B, CREBBP, CTCF, SOD2, MCL1, RB1, KMT2C, PTEN, BCL10, RPS6KA1, IL2RG, KMT2D
